# cell fate specification involved in pattern specification

Organism: Caenorhabditis elegans
Source: Gene Ontology annotations
Aspect: biological process
Evidence codes: IGI genetic interaction; IMP mutant phenotype

The process involved in the specification of the identity of a cell in a field of cells that is being instructed as to how to differentiate. Once specification has taken place, that cell will be committed to differentiate down a specific pathway if left in its normal environment.

Genes annotated directly (4):
- lin-44 (Abnormal cell lineage protein 44): involved in, IMP PMID:8026318
- mig-5 (Segment polarity protein dishevelled homolog mig-5): involved in, IGI with dsh-2 PMID:19298786
- pha-4 (Defective pharyngeal development protein 4): involved in, IMP PMID:17250823
- cwn-2 (Protein Wnt-2): involved in, IGI with lin-44 PMID:15369677; IGI with lin-44, mom-2 PMID:15369677; IGI with cwn-1 PMID:16930586; IGI with mom-2 PMID:16930586

Identifier: GO:0060573
Parent terms: is a cell fate specification; part of cell fate commitment involved in pattern specification
